# hereditary mixed polyposis syndrome 2

Organism: Homo sapiens
Source: Rat Genome Database disease ontology annotations
Evidence codes: EXP inferred from experiment; IAGP association of genotype and phenotype

A hereditary mixed polyposis syndrome that has material basis in heterozygous mutation in the BMPR1A gene on chromosome 10q23.2.

Genes annotated directly (1):
- BMPR1A (bone morphogenetic protein receptor type 1A): EXP from CTD; IAGP from ClinVar; IAGP from OMIM; 11 more

Identifier: DOID:0111686
Synonyms: HMPS2
Parent terms: is a autosomal dominant disease; is a hereditary mixed polyposis syndrome
